GO term: thiamine salvage
Species: Sus scrofa
Database: Gene Ontology annotations
Description: A process that generates thiamine (vitamin B1) from derivatives of it without de novo synthesis.
Identifier: GO:0036172
Parent terms: is a pyrimidine-containing compound salvage; is a thiamine biosynthetic process
Aspect: biological process
Evidence codes: IBA biological aspect of ancestor

Genes annotated directly (1):
- TPK1 (thiamin pyrophosphokinase 1): involved in, IBA
